subpallial amygdala
Mus musculus, Enrichr library Allen Brain Atlas

Set type: genes expressed above or below the brain average in a brain structure
Resource: http://www.brain-map.org/

Up-regulated or higher (301):
Vangl1, Drd1, Slc10a1, Zbtb7c, C10ORF90, Glra3, Cdc14b, Ggh, Spink8, Mcat, Crhr2, Spg21, Mphosph6, Stk26, F2rl1, Fbxo10, Ilf2, Fli1, Cdo1, Drd2, SLC22A24, Cox18, Lmo7, Adamts13, Psme1,
Svopl, Slc22a14, Rdh5, C11ORF96, Sorbs2, Tmem215, C4ORF26, Rab27a, Dlx6, Ulbp1, Wdr86, Thbs3, Il25, Ca12, Olfml1, Or51i1, Nle1, Or11h6, Trpm3, Lman2l, Pcdh18, Efna1, F13a1, Cdh4, Mfng,
Tekt4, Anxa10, Cdrt4, Rps6ka5, Gstz1, Fgf14, Cpne5, Zxdc, F5, Fam110c, Alkbh1, Msx1, Cpa3, Nxph2, Stag2, Meaf6, Gad2, Tacr1, Mdp1, Rgs2, Rarb, Adora2a, Otop3, Lcmt1, Ecel1,
Heph, Il2rg, Bnc1, Tmem9, Tmem237, Doc2b, Gnpat, Cldn2, Ucn3, Lime1, Slc35d3, Bst1, Pnmt, Acss3, Adcy5, Spint1, Efs, Cep63, Prss21, Foxo1, Smpd4, Zfp473, Calml4, Irak4, Tmem128,
Spem1, L2hgdh, Piwil1, Armc9, Kif23, Catsperb, Sesn3, Gas2l3, Ssbp2, Dock10, Slc4a5, Six3, Ttr, Chl1, Ucp2, Hinfp, Ets2, Ccdc42, Otx2, Smagp, Xpo7, Bdh2, Esyt3, Efnb1, Ubiad1,
Rgs9, Ccnb1, Coq8b, Mef2b, Trpc7, Vps54, Npc2, Top3b, Plxnc1, C11ORF97, Adcy6, P2ry12, Rps6ka2, Slc18a1, Vrk2, Ngb, Plagl1, Esr1, Cuzd1, Cd68, Amigo3, Clip4, Csrnp2, Folr1, Fxyd1,
KIAA2022, Tmem72, Terf2ip, Mbtd1, Slco2b1, Fmo5, Slc52a2, Emx2, Trpv4, Lypd1, Slc5a3, Mfrp, Pde10a, MGC50722, Zfp92, Grhl1, Gpr88, Prlr, Nup43, Unc5d, Wfs1, Mest, Pcdh19, Elk3, Riok3,
Pak3, Col6a1, Rcn1, Pbld1, Otulinl, Mocos, Acaa2, Flt3l, Acy3, Mertk, Lrrk2, Wtip, Pex5, Eif2b2, Prr15l, Pard3, C1ORF228, Slc34a2, Arhgap19, Alpl, Esr2, Mcoln2, Aldh18a1, Ilkap, Kprp,
Mael, DEFB116, Traf1, Nr2e1, Limd1, Ar, Gm2a, Trhr, Vcam1, Abca8b, Tekt3, Zfp830, Lag3, Ace, Erlec1, Lgals12, Ascc2, Col9a3, Cpne2, Prrx1, Nid2, Sostdc1, Acadsb, Snrnp27, Exd1,
Klk9, Bcl3, Ormdl2, Gnaz, Fhl1, Magel2, Gps2, Pcolce2, Wfdc2, Aup1, Gabrb1, Gpr83, Pbxip1, Acvr2a, Arhgef16, Tac2, Tcn2, Necab2, Gprin3, Tomm70a, Scn5a, Nr2f1, Prph, Ankmy2, Rnpc3,
Npy2r, Abcb10, C1ORF177, Tomm6, Slc31a1, Diablo, Pnck, Qtrt1, C2cd2l, Pigm, Taf5l, Ssr3, Slc43a1, Slc5a2, Cdkn2c, Otof, Gpr101, Chmp1b, Ifi35, Mrps5, Dsg1a, Sulf1, Pde6a, Egln2, Fkbp10,
Cep70, C1ORF115, Sox2, Gdf5, Mrgprx2, Slc25a43, Gpr171, Cfap65, Xpr1, Mical2, N4bp2, Tecta, C21ORF62, Ptpdc1, Ankfn1, Rpl21, Map3k15, Rybp, Ermap, Rabgap1l, Crim1, Crtc2, Kl, Ift56, RNASET2,
Serpina6

Down-regulated or lower (300):
Gadd45b, Apeh, Lmf1, Abcb9, Atrx, Prkra, Kcnip4, Chtf18, Eomes, Chrna4, Pacsin3, Stx17, Dipk1a, Snrnp35, Urod, Zmat4, Ccdc28b, Psmb2, Il22ra1, Cacng7, Cntn6, Nol7, Cdr2l, Klc4, Rabgap1,
Stxbp1, Mmp7, Gins1, Casp9, St8sia1, Agrn, Zyx, Sfn, Pip5kl1, Tpcn2, Fnip2, Grhl2, LOC102723899, Cd3g, Cryba2, C2ORF88, Ano10, Tm2d2, Nfatc2, Acss2, Nme5, Cpvl, Ufsp2, Dennd4b, Iars2,
Mapk11, Hjurp, Slc61a1, Whamm, Apbb2, Hivep1, Bpifa1, Plcxd2, Vegfb, Mtss1, Prkn, Igsf9b, Spef1, Sowahb, G6pdx, Plcb4, Tektl1, Ppp2r2b, C9ORF41, Lctl, Pdcd2l, Snrpd3, Acp6, Pik3cb, Gtf2b,
Cox7b, Eya3, Kat5, Akap12, Kif13a, Bean1, Myc, Pex13, Ccr6, Pom121l2, Gnb3, Fbxo33, Prkar2a, Wnt8b, Oat, Gys1, Pak4, Zcchc17, Cntnap1, Gtpbp8, Snx6, Lsp1, Ociad1, Fbxo32, C2ORF42,
Fam78b, Vsx2, C20ORF196, Tonsl, Anks6, Inpp5a, Pik3ca, Sema7a, Flt3, Scand1, S100a4, Ints12, Mrgprg, Vhl, Sptlc2, Acad9, Tymp, Zfand2a, C9orf72, Ttf2, Fhod3, Ythdf2, Phactr4, Smarcd2, Cxxc4,
Cdc25b, Gpr75, Chchd1, Larp4, Rnf166, Nhlrc1, Shcbp1, Capn2, Itfg2, Nkiras1, Ptger1, Snx19, Cdh12, Snap91, Dhdds, Or52b4, Gemin7, Tmem89, Fgf18, Lingo4, Suox, Sgo2a, Nfe2l3, Mkrn3, Kdm2b,
Slc20a1, Hhatl, Lgi3, Sh3bgrl2, Ndufb4, Rtn4ip1, Arhgef15, Best1, Elovl6, Klhl9, Cspp1, Golgb1, Slc38a2, Ccndbp1, Nanos3, Dand5, Slc25a39, Zfp628, Il15ra, Cst8, Csdc2, Ddit3, Fmo3, Hcn4, Mmel1,
Ppa1, Rpp30, Sipa1l2, Slain2, Map3k8, Lrrc8c, Kbtbd3, Cadps, Nr2c2, Asl, Suclg1, Grid2ip, Llgl1, Pik3c2g, Fsip2, Vars1, Tmem121, Pip4p1, SLC35E2B, Recql5, Mul1, Cox5a, Nkain4, Chaf1b, Acly,
Ubash3a, Col18a1, Cxcl3, Abca7, Fastkd2, Abcf2, Oxa1l, Tbc1d23, Bicd1, Clcn7, Tspan17, Cpne1, Cpsf2, Spsb1, Krt222, Hes3, Abcd2, Cldn12, Zfyve9, Sall4, Apcs, Myb, C1ql4, Atg3, Fggy,
Stip1, Cabp4, Ugcg, Bend5, Tcf15, Tmem41b, Ube2v2, Tm9sf4, Tubgcp6, Onecut1, Kcnh8, Mgat5, Pappa2, Ppl, Bcl2l13, Scrt2, Utp3, Msto1, Hexim2, Upf2, Lpcat1, Zfp1, Cdk2ap2, Kcnj8, Rab39b,
Iqsec1, Trim66, Mfsd6, Incenp, Zfp689, Fcrla, B3gat3, Zfp30, Kcnj11, Ccdc18, Esyt1, Cpxm1, Ttbk2, Nt5dc1, Ephb3, Lamtor3, Avil, Nap1l4, Arhgap12, Tpo, Rc3h1, Ube2e2, Tspan11, Dkk4, Srprb,
Usp8, ZNF266, Exog, Sec24b, Slc39a14, Hcn2, Rnf144a, Impdh1, Avl9, Eif2s2, Scgn, Auh, SIAH1, Plp2, Slc38a1, Pcdha7, Gtse1, Arhgef10l, Map4k2, Paqr8, Nrbp1, Cdan1, Hjv, Coxfa4l2, Nus1
